TRIM64 (Homo sapiens): relations recorded in curated interaction databases

TRIM64 interacts with ACTN4 (BioGRID) [PMID 36229750]; FLNA (BioGRID) [PMID 36229750]; HSP90B1 (BioGRID) [PMID 36229750]; LMNA (BioGRID) [PMID 36229750]; NFKBIA (BioGRID) [PMID 36229750]; NOP2 (BioGRID) [PMID 36229750]; NOP56 (BioGRID) [PMID 36229750]; RRBP1 (BioGRID) [PMID 36229750]; RSL1D1 (BioGRID) [PMID 36229750].